Wolff-Parkinson-White syndrome
Homo sapiens, Enrichr library Rare Diseases GeneRIF Gene Lists

Set type: genes associated with a disease
Resource: https://www.ncbi.nlm.nih.gov/gene/about-generif

Genes (23):
ANK2, BMP2, CACNA2D1, CRP, CXCL8, DISC1, IL6, KCNH2, LAMP2, MT-ND5, MT-TL1, NKX2-5, NPPB, PLN, PRKAA1, PRKAB1, PRKAG2, PRKAG3, PTX3, RANGRF, TGFB1, TMEM70, VEGFA
